# glucan endo-1,6-beta-glucosidase activity

Organism: Candida parapsilosis CDC317
Source: Gene Ontology annotations
Aspect: molecular function
Evidence codes: IEA electronic annotation

Catalysis of the random hydrolysis of (1->6) linkages in (1->6)-beta-D-glucans.

Genes annotated directly (2):
- CPAR2_700340 (17-beta-hydroxysteroid dehydrogenase-like protein): enables, IEA
- XOG1 (glucan 1,3-beta-glucosidase): enables, IEA

Identifier: GO:0046557
Synonyms: endo-(1,6)-beta-D-glucanase activity
Parent terms: is a beta-glucosidase activity
